Organism: Canis lupus familiaris
Source: Gene Ontology annotations
Aspect: biological process
Evidence codes: IEA electronic annotation

Genes annotated directly (1):
- LONP1 (lon peptidase 1, mitochondrial): involved in, IEA

Further genes annotated to more specific terms (4):
PBDC1, A0A8I3PMI5, TELO2, DNAJC2

GO term: 'de novo' protein folding
The process of assisting in the folding of a nascent peptide chain into its correct tertiary structure.
Identifier: GO:0006458
Synonyms: nascent chain protein folding
Parent terms: is a protein folding
Child terms with annotated genes: 'de novo' cotranslational protein folding (4)
